Organism: Homo sapiens
Source: miEAA, GO Annotations indirect mature

microRNAs (1):
hsa-miR-142-3p

microRNA set: positive regulation of neutrophil differentiation (GO:0045660)
